rDNA spacer replication fork barrier binding
Saccharomyces cerevisiae S288C, Gene Ontology annotations

Binding to replication fork barriers found in rDNA spacers, sites that inhibit replication forks in the direction opposite to rDNA transcription.

Identifier: GO:0043110
Synonyms: RFB binding
Parent terms: is a rDNA binding; is a replication fork barrier binding
Aspect: molecular function
Evidence codes: IDA direct assay; IMP mutant phenotype

Genes annotated directly (1):
- FOB1 (replication fork barrier binding protein FOB1): enables, IDA PMID:14645529; IMP PMID:26951198
